Organism: Homo sapiens
Source: Enrichr library DepMap CRISPR GeneDependency CellLines 2023
Set type: genes whose CRISPR knockout reduces the fitness of a cancer cell line
Resource: https://depmap.org/

Genes (347):
ACR, ADAT3, ADRM1, AGBL4, AKIRIN1, AKR1B15, AMY2A, AP3S1, AQP10, AQP7, ARHGEF5, ARID1B, ASNS, ATP23, ATP5MC1, ATP5MC2, ATP5PF, BBLN, BCAS3, BMF, BRD7, BRI3, BRIP1, C12orf56, C16orf86,
C17orf58, C1orf122, C2orf68, C8orf33, CA5A, CABP4, CACNB3, CACYBP, CAMKK2, CCDC137, CD37, CDIN1, CDK6, CDS2, CEND1, CENPF, CENPX, CEP131, CEPT1, CERS2, CHRNG, CIAO2A, CIT, CITED4, CKAP2,
CLDN6, CLK2, CNOT2, CNOT7, CNOT9, COA7, COIL, COQ2, COX11, COX5B, COX6B1, COXFA4, CPNE7, CRYGD, CSH2, CTRB2, CUL2, CYB5R4, CYC1, CYP2A13, DCAF6, DCLK1, DDN, DEPDC1, DHX40,
DLD, DMRTA2, DNAJA1, DNAJB6, DOCK6, DROSHA, DUXA, EPOP, EPS8L3, ERCC6L, ETV3, EXOC8, FADS6, FAM50A, FBXL6, FDX1, FOXO3, FPGS, FRG2C, GAB2, GABPB2, GALK1, GATA3, GCN1, GJC1,
GLRX3, GLRX5, GOT2, GSDMD, GTSE1, H2AC8, H2BC18, H2BC3, H3C4, HAPLN2, HAPSTR1, HCFC1R1, HIGD2A, HIPK1, HMGN1, HNRNPA1L2, HNRNPR, HOXD11, HSD3B1, HSF1, HSPA6, HYCC2, HYDIN, IFITM2, IPO5,
IPPK, IRS2, ISL1, ISYNA1, KATNB1, KCNA10, KGD4, KIAA1143, KIAA2013, KIF14, KIF22, KIFBP, KMT2D, KNTC1, KRAS, KRTAP10-9, KRTAP4-3, KRTAP5-1, KRTAP5-3, LAMTOR4, LCE3A, LDB1, LDLRAD1, LGALS3BP, LIAS,
LIG1, LIMD2, LIN28B, LLPH, LRRC37A2, LRRC37A3, LSM12, LYSMD1, MAP1LC3B, MAP2K2, MBTD1, MCMBP, MDM2, MDM4, MED19, MED7, METTL15, METTL23, MEX3A, MICOS10, MINDY1, MIX23, MKI67, MKRN1, MPZL1,
MRPL12, MRPL24, MRPL28, MRPL50, MRPL54, MRPL58, MRPS28, MRPS6, MSI1, MSI2, MT1G, MT2A, MTRF1L, MYBL2, MYCBP, MYT1, MZT2A, NASP, NAT8, NDE1, NDUFA13, NDUFA2, NDUFA6, NDUFA8, NDUFAF2,
NDUFB2, NDUFB4, NDUFB6, NDUFB8, NDUFC1, NDUFS1, NDUFS2, NDUFS3, NDUFV1, NDUFV2, NFE2L3, NFKBIE, NISCH, NME2, NOS1AP, NPB, NRBF2, NUTM2A, NXT1, OLFML3, OR10A4, OR10T2, OR1D5, OR1E2, OR2T2,
OR2T27, OR2T29, OR4D2, OR7G2, OR8A1, ORC3, OTX1, PAQR6, PARL, PCM1, PCSK9, PDCD6, PDCD6IP, PDIA4, PDXDC1, PEF1, PHF12, PHOX2A, PIGH, PIN4, PLA2G12A, PLEKHM1, PLG, PNKP, POGZ,
POLR1G, PPIP5K2, PPM1D, PPP6R2, PRDM10, PRDX2, PRRC2A, PSPC1, PSRC1, PTGER3, PTK2, PYURF, QRICH1, RAB40C, RABIF, RAC3, RANBP1, RASA4, RELA, RHOA, RHOF, RIC8A, RMI2, ROCK2, RPE65,
RSAD1, RTTN, S100A11, SCRN2, SDHB, SETD2, SH3BP5L, SHC1, SIGLEC11, SINHCAF, SLC25A10, SLC25A19, SLC25A38, SLC25A5, SLC25A51, SLC2A1, SLC35A1, SLC4A5, SLC6A6, SMG8, SMS, SMUG1, SOWAHC, SOX11, SRRM2,
SSBP3, TACC3, TAF6L, TBX2, TBX21, TCERG1, TDG, TEPSIN, THAP5, TMEM230, TMEM276, TMSB10, TNNT2, TRIM46, TRIM61, TRMT61B, TUBE1, TWF1, TXNRD1, UBAP2L, UBE2F, UBE2O, UBE2S, UBE3D, UBR5,
UCN, UQCR11, UQCRB, UQCRQ, USP18, VEZF1, VOPP1, VPS54, VTI1B, WASHC2C, WSB2, YPEL1, YPEL3, ZACN, ZBTB12, ZBTB45, ZDHHC11, ZFP69, ZNF236, ZNF687, ZRANB2, ZYG11B

Gene list: MHH-NB-11
